Gene list: replication compartment
Species: Homo sapiens
Database: Harmonizome dataset COMPARTMENTS Text-mining Protein Localization Evidence Scores
Description: Globular nuclear domains where the transcription and replication of the viral genome occurs. More than one site can be present simultaneously. (Gene Ontology, GO_0046809)
Set type: cellular component
Association: protein-cellular component associations from automated text-mining of biomedical literature
Measurement: association by text-mining

Genes (56):
ARPP21, ZNF350, PML, SP100, ATRIP, COLQ, STN1, RAD50, TNKS2, HSPA8, RPA2, PGM3, CCND3, MRE11, ATM, SIX3, NADK, SMARCA5, DDB2, TNKS, MSH3, MSH2, WASH7P, WASH6P, WASHC1,
RCOR1, PSMD4, NUCLEOLIN, OSBP, RAD9A, C1QBP, PIP, CDK4, DDB1, HEXIM1, RAD51, GSTA3, GSTA2, GSTA4, GSTA1, UNG, LMNA, KDM1A, RFC1, TP53, MSH6, MX1, CDT1, XRCC6, CDK6,
ACKR1, DNAJB1, PRKN, DAXX, RAD52, SERPINA4
